Disease: X-linked congenital hydrocephalus
Species: Mus musculus
Database: Rat Genome Database disease ontology annotations
Description: A congenital hydrocephalus that has material basis in homozygous mutation in the L1CAM gene on chromosome Xq28. Additional features include stenosis of the aqueduct of Sylvius, adducted thumbs, spastic paraparesis and impaired intellectual development.
Identifier: DOID:0070686
Synonyms: HSAS; HSAS1; HYCX; hydrocephalus due to aqueductal stenosis; hydrocephalus due to congenital stenosis of aqueduct of sylvius; hydrocephalus, X-linked
Parent terms: is a congenital hydrocephalus; is a X-linked recessive disease
Child terms with annotated genes: X-Linked Hydrocephalus, with Congenital Idiopathic Intestinal Pseudoobstruction (1)
Evidence codes: IMP mutant phenotype; ISO sequence orthology

Genes annotated directly (1):
- L1cam (L1 cell adhesion molecule): IMP PMID:19565280; ISO from OMIM; ISO from ClinVar PMID:10469653; 3 more
